Regulator (lncRNA or gene): NONHSAG045500
Species: Homo sapiens
Database: LncTarD

Negatively regulated targets (1):
- SLC6A4 (solute carrier family 6 member 4): Major depressive disorder, antidepressant(+);serotonin transporter(+); PMID 29955033
